Gene list: unsaturated fatty acid biosynthetic process
Species: Homo sapiens
Database: Harmonizome dataset GO Biological Process Annotations 2023
Description: The chemical reactions and pathways resulting in the formation of an unsaturated fatty acid, any fatty acid containing one or more double bonds between carbon atoms. (Gene Ontology, GO_0006636)
Link: http://amigo.geneontology.org/amigo/term/GO_0006636
Set type: biological process
Association: gene-biological process associations from curated gene annotations
Measurement: association by literature curation

Genes (9):
- FADS1 (fatty acid desaturase 1)
- SCD (stearoyl-CoA desaturase)
- ALOX15 (arachidonate 15-lipoxygenase)
- FADS3 (fatty acid desaturase 3)
- ALOX15B (arachidonate 15-lipoxygenase type B)
- ALOX12 (arachidonate 12-lipoxygenase, 12S type)
- DECR2 (2,4-dienoyl-CoA reductase 2)
- SCD5 (stearoyl-CoA desaturase 5)
- DEGS1 (delta 4-desaturase, sphingolipid 1)
